Disease: methemoglobinemia and ambiguous genitalia
Species: Homo sapiens
Database: Rat Genome Database disease ontology annotations
Description: A disorder of sexual development characterized by severely reduced 17,20-lyase activity of CYP17A1, sex steroid deficiency with no deficiency in glucocorticoid and mineralocorticoid reserves, absent or disturbed pubertal development, and mild to severe methemoglobinemia that has material basis in homozygous or compound heterozygous mutation in the CYB5A gene on chromosome 18q22.3.
Identifier: DOID:0112316
Synonyms: CYB5A-related condition; METAG; methemoglobinemia due to deficiency of cytochrome B5; methemoglobinemia type IV; pure isolated 17,20-lyase deficiency
Parent terms: is a autosomal recessive disease; is a methemoglobinemia; is a disorder of sexual development
Evidence codes: EXP inferred from experiment; IAGP association of genotype and phenotype

Genes annotated directly (1):
- CYB5A (cytochrome b5 type A): EXP from CTD; IAGP from ClinVar; IAGP from OMIM; 2 more
